Gene list: TG(22:1(13Z)/14:0/20:2n6)
Species: Homo sapiens
Database: Harmonizome dataset HMDB Metabolites of Enzymes
Link: http://www.hmdb.ca/metabolites/HMDB51412
Set type: metabolite
Association: protein-metabolite associations by manual literature curation
Measurement: association by literature curation

Genes (34):
LIPF, CPT1B, PNPLA3, MGLL, CEL, MOGAT3, LIPG, SLC27A1, LIPE, MTTP, APOA1, APOE, MOGAT2, APOA5, APOC3, CETP, DGAT2, PNLIPRP2, CES1, APOA4, LIPA, PNPLA4, CPT1A, MOGAT1, PNLIPRP1,
PLB1, CPT2, PNLIP, LIPC, APOB, LPL, DGAT1, P4HB, CD36
